Phenotype: astrocyte-like glial cell
Species: Drosophila melanogaster
Database: FlyBase phenotype annotations (phenotypic class, or the anatomical structure affected)
Description: Neuropil associated glial cell of the central nervous system that has a dendritic morphology and elaborates inside the associated synaptic neuropil (Awasaki et al., 2008). Their nuclei are found at synaptic neuropil surfaces and they extend branched filiform or lamelliform processes that pervade the neuropil (Hartenstein, 2011). It expresses prospero, which specifies astrocyte-like, rather than ensheathing, fate in lineages that produce neuropil glia (Peco et al., 2016; Kato et al., 2020).
Identifier: FBbt:00100505
Synonyms: ALG; astrocyte; astrocyte-like neuropil associated glial cell; astrocytic glia; dendritic neuropil associated glial cell; reticular glial cell
Parent terms: is a neuropil glial cell
Child terms with annotated genes: embryonic/larval astrocyte-like glial cell (1); adult astrocyte-like glial cell (1)

Genes whose perturbation gives this phenotype (7):
- drpr (draper): drpr<Δ5> PMID:24361692
- htl (heartless): htl<AB42> (embryonic stage, somatic clone) PMID:25033182; htl<AB42> (embryonic stage) PMID:25033182
- mir-31a (mir-31a stem loop): mir-31a<KO> PMID:28320737
- pyr (pyramus): pyr<18> (embryonic stage) PMID:25033182
- Sdc (Syndecan): Sdc<2639> (embryonic stage) PMID:25033182
- stumps (stumps): stumps<09904b> (embryonic stage, somatic clone) PMID:25033182
- ths (thisbe): ths<759> (embryonic stage) PMID:25033182

Further genes annotated to more specific terms (1):
Tre1
